# Vertical Talus

Organism: Homo sapiens
Source: Enrichr library GeDiPNet 2023
Set type: genes associated with a disease
Resource: http://gedipnet.bicnirrh.res.in/

Genes (43):
ARID1B, BICD2, CCDC8, CHRNG, CRMP1, CUL7, EMG1, ERCC1, ERCC2, ERCC5, ERCC6, EVC, FBN2, FGFR2, FIG4, FLNA, GLE1, HOXD10, KIF14, LGI4, LMNA, MAGEL2, MUSK, MYBPC1, MYH3,
NALCN, NUP88, OBSL1, PEX1, PHGDH, PLAA, POR, PSAT1, PUF60, RBM10, SAMD9, SLC2A10, TNNI2, TNNT3, TPM2, VAC14, WRN, ZMPSTE24
